GO term: negative regulation of cell communication by electrical coupling involved in cardiac conduction
Species: Macaca mulatta
Database: Gene Ontology annotations
Description: Any process that stops, prevents or reduces the frequency, rate or extent of cell communication by electrical coupling involved in cardiac conduction.
Identifier: GO:1901845
Synonyms: down regulation of cell communication by electrical coupling involved in cardiac conduction; down-regulation of cell communication by electrical coupling involved in cardiac conduction; downregulation of cell communication by electrical coupling involved in cardiac conduction
Parent terms: is a negative regulation of cell communication by electrical coupling; is a regulation of cell communication by electrical coupling involved in cardiac conduction
Regulates: negatively regulates cell communication by electrical coupling involved in cardiac conduction
Aspect: biological process
Evidence codes: IEA electronic annotation

Genes annotated directly (1):
- GJD3 (gap junction protein delta 3): involved in, IEA
